microRNA set: nuclear matrix (GO:0016363)
Species: Mus musculus
Database: miEAA, GO Annotations indirect mature

microRNAs (169):
mmu-let-7b-5p, mmu-miR-101a-3p, mmu-miR-101b-3p, mmu-miR-10a-5p, mmu-miR-10b-5p, mmu-miR-1187, mmu-miR-1192, mmu-miR-1195, mmu-miR-1198-5p, mmu-miR-1199-5p, mmu-miR-122-5p, mmu-miR-124-3p, mmu-miR-125a-3p, mmu-miR-129-1-3p, mmu-miR-129-2-3p, mmu-miR-129-5p, mmu-miR-1298-5p, mmu-miR-1306-5p, mmu-miR-130a-3p, mmu-miR-133a-3p, mmu-miR-134-5p, mmu-miR-136-5p, mmu-miR-138-5p, mmu-miR-139-5p, mmu-miR-143-3p,
mmu-miR-144-3p, mmu-miR-146a-5p, mmu-miR-155-5p, mmu-miR-15a-5p, mmu-miR-17-5p, mmu-miR-181a-5p, mmu-miR-181b-5p, mmu-miR-181c-5p, mmu-miR-181d-5p, mmu-miR-182-5p, mmu-miR-1839-5p, mmu-miR-1896, mmu-miR-190a-5p, mmu-miR-1927, mmu-miR-1952, mmu-miR-1971, mmu-miR-1981-5p, mmu-miR-19a-3p, mmu-miR-19b-3p, mmu-miR-1a-3p, mmu-miR-204-5p, mmu-miR-206-3p, mmu-miR-211-5p, mmu-miR-21a-5p, mmu-miR-223-3p,
mmu-miR-23a-3p, mmu-miR-23b-3p, mmu-miR-24-3p, mmu-miR-26a-5p, mmu-miR-2861, mmu-miR-297a-5p, mmu-miR-297b-3p, mmu-miR-297b-5p, mmu-miR-297c-5p, mmu-miR-298-5p, mmu-miR-29a-3p, mmu-miR-29b-3p, mmu-miR-29c-3p, mmu-miR-3074-1-3p, mmu-miR-3078-5p, mmu-miR-3082-5p, mmu-miR-3089-5p, mmu-miR-3091-3p, mmu-miR-30e-5p, mmu-miR-3102-3p, mmu-miR-3104-3p, mmu-miR-3110-5p, mmu-miR-324-3p, mmu-miR-329-3p, mmu-miR-33-5p,
mmu-miR-335-3p, mmu-miR-339-5p, mmu-miR-340-5p, mmu-miR-344b-3p, mmu-miR-344d-3p, mmu-miR-344e-3p, mmu-miR-344f-5p, mmu-miR-3473c, mmu-miR-3473d, mmu-miR-34a-5p, mmu-miR-34b-5p, mmu-miR-361-5p, mmu-miR-362-3p, mmu-miR-362-5p, mmu-miR-370-3p, mmu-miR-377-3p, mmu-miR-3961, mmu-miR-410-3p, mmu-miR-425-5p, mmu-miR-448-5p, mmu-miR-452-3p, mmu-miR-452-5p, mmu-miR-463-3p, mmu-miR-465a-5p, mmu-miR-465b-5p,
mmu-miR-465c-5p, mmu-miR-466a-3p, mmu-miR-466a-5p, mmu-miR-466d-3p, mmu-miR-466d-5p, mmu-miR-466e-3p, mmu-miR-466e-5p, mmu-miR-466f-3p, mmu-miR-466i-3p, mmu-miR-466i-5p, mmu-miR-466k, mmu-miR-466l-5p, mmu-miR-466m-3p, mmu-miR-466n-3p, mmu-miR-466n-5p, mmu-miR-466o-3p, mmu-miR-466p-5p, mmu-miR-466q, mmu-miR-467b-5p, mmu-miR-467e-5p, mmu-miR-467f, mmu-miR-467g, mmu-miR-467h, mmu-miR-491-5p, mmu-miR-495-3p,
mmu-miR-5101, mmu-miR-511-3p, mmu-miR-511-5p, mmu-miR-5125, mmu-miR-5135, mmu-miR-532-5p, mmu-miR-541-5p, mmu-miR-543-3p, mmu-miR-546, mmu-miR-574-5p, mmu-miR-592-5p, mmu-miR-6418-3p, mmu-miR-665-3p, mmu-miR-669b-5p, mmu-miR-669c-3p, mmu-miR-669f-3p, mmu-miR-669m-3p, mmu-miR-669n, mmu-miR-674-5p, mmu-miR-675-3p, mmu-miR-677-5p, mmu-miR-684, mmu-miR-686, mmu-miR-690, mmu-miR-691,
mmu-miR-692, mmu-miR-6934-3p, mmu-miR-6951-3p, mmu-miR-697, mmu-miR-709, mmu-miR-7116-3p, mmu-miR-743a-3p, mmu-miR-743b-3p, mmu-miR-743b-5p, mmu-miR-758-3p, mmu-miR-759, mmu-miR-7650-3p, mmu-miR-7a-1-3p, mmu-miR-7a-2-3p, mmu-miR-7b-5p, mmu-miR-804, mmu-miR-875-5p, mmu-miR-9-5p, mmu-miR-96-5p
